Organism: Sus scrofa
Source: Gene Ontology annotations
Aspect: biological process
Evidence codes: IBA biological aspect of ancestor; IEA electronic annotation

Genes annotated directly (2):
- OPRL1 (opioid related nociceptin receptor 1): involved in, IEA
- PNOC (prepronociceptin): involved in, IBA

GO term: neuron-neuron synaptic transmission
The process of synaptic transmission from a neuron to another neuron across a synapse.
Identifier: GO:0007270
Parent terms: is a chemical synaptic transmission
